Gene set: PMC4521181-oncsis201520x8.pdf-14-NFIA NFIA
Species: Homo sapiens
Database: Enrichr library Rummagene transcription factors
Study: PMC4521181
Set type: gene sets mined from supplementary tables of open-access papers
Resource: https://rummagene.com/

Genes (77):
ADAM19 AK7 AMOT CACNA1S CARD6 CASS4 CBX5 CBX8 CCDC17 CCDC24 CCDC62 CCDC9 COG1 CRYBA4 DAZ1 DAZ2 DAZ3 DAZ4 DAZL DCAF6 DCN DIS3 DRD1 EHD2 EIF4A3
EVX1 FGF14 FKBP2 FRS2 GATA3 GORAB GPR52 HIPK3 JDP2 JRKL KIZ LZTS2 MAN1A2 MFAP2 MIA3 MORC1 MSANTD4 MYH11 N4BP2 NAA50 NOS1AP NSL1 OSBPL8 PAPOLG PATJ
PDLIM2 PER2 PLEKHG2 PMP22 POLR3A POU2F1 POU6F1 PRRC2B PTGIS RANBP2 REST RHOA SERHL SERHL2 SERP1 SETD4 SLC1A2 SLC20A2 SMCHD1 TAF15 TMEM200A TP53 TPM4 UBTF ZBTB2
ZNF280B ZNF358
